Organism: Gallus gallus
Source: miEAA, miRBase Seed family mature

microRNAs (1):
gga-miR-12276-3p

microRNA set: GUAGAGA
